GO term: dol-P-Man:Man(7)GlcNAc(2)-PP-Dol alpha-1,6-mannosyltransferase activity
Species: Schizosaccharomyces pombe
Database: Gene Ontology annotations
Description: Catalysis of the reaction: an alpha-D-Man-(1->2)-alpha-D-Man-(1->2)-alpha-D-Man-(1->3)-[alpha-D-Man-(1->2)-alpha-D-Man-(1->3)-alpha-D-Man-(1->6)]-beta-D-Man-(1->4)-beta-D-GlcNAc-(1->4)-alpha-D-GlcNAc-diphospho-di-trans,poly-cis-dolichol + a di-trans,poly-cis-dolichyl beta-D-mannosyl phosphate = an alpha-D-Man-(1->2)-alpha-D-Man-(1->2)-alpha-D-Man-(1->3)-[alpha-D-Man-(1->2)-alpha-D-Man-(1->3)-[alpha-D-Man-(1->6)]-alpha-D-Man-(1->6)]-beta-D-Man-(1->4)-beta-D-GlcNAc-(1->4)-alpha-D-GlcNAc-diphospho-di-trans,poly-cis-dolichol + a di-trans,poly-cis-dolichyl phosphate + H+.
Identifier: GO:0052917
Synonyms: dolichyl-P-mannose:Man(7)GlcNAc(2)-PP-dolichyl mannosyltransferase activity; dolichyl-pyrophosphate Man7GlcNAc2 alpha-1,6-mannosyltransferase activity
Parent terms: is a alpha-1,6-mannosyltransferase activity; is a GlcNAc(2)-PP-Dol mannosyltransferase activity
Aspect: molecular function
Evidence codes: IEA electronic annotation; ISO sequence orthology; ISS sequence or structural similarity

Genes annotated directly (1):
- alg12 (dolichyl-P-Man:Man(7)GlcNAc(2)-PP-dolichyl-alpha-1,6-mannosyltransferase): enables, IEA; ISO; ISS
